Gene set: leukorrhea
Species: Homo sapiens
Database: Harmonizome dataset DISEASES Text-mining Gene-Disease Association Evidence Scores
Set type: disease
Association: gene-disease associations from automated text-mining of biomedical literature
Measurement: association by text-mining

Genes (9):
PRAMEF12, DYNC1I2, TNNT1, NAA50, PER1, NFKBIA, ESR1, TNF, PTGS2
